# supercoiled DNA binding

Organism: Gallus gallus
Source: Gene Ontology annotations
Aspect: molecular function
Evidence codes: IDA direct assay; IEA electronic annotation; ISS sequence or structural similarity

Binding to supercoiled DNA. For example, during replication and transcription, template DNA is negatively supercoiled in the receding downstream DNA and positively supercoiled in the approaching downstream DNA.

Genes annotated directly (3):
- HMGB1 (high mobility group box 1): enables, IDA PMID:11080451
- PSIP1 (PC4 and SFRS1 interacting protein 1): enables, ISS
- TOP1 (DNA topoisomerase I): enables, IEA

Identifier: GO:0097100
Parent terms: is a double-stranded DNA binding
